Organism: Homo sapiens
Source: miEAA, GO Annotations indirect mature

microRNAs (306):
hsa-let-7b-5p, hsa-let-7c-5p, hsa-let-7d-5p, hsa-let-7f-5p, hsa-let-7g-5p, hsa-miR-101-3p, hsa-miR-10b-5p, hsa-miR-1197, hsa-miR-1203, hsa-miR-1207-5p, hsa-miR-1225-3p, hsa-miR-1228-5p, hsa-miR-1237-3p, hsa-miR-124-3p, hsa-miR-1247-3p, hsa-miR-1253, hsa-miR-125a-3p, hsa-miR-125a-5p, hsa-miR-1264, hsa-miR-1277-3p, hsa-miR-1277-5p, hsa-miR-128-3p, hsa-miR-1281, hsa-miR-1283, hsa-miR-129-5p,
hsa-miR-1297, hsa-miR-1304-3p, hsa-miR-130a-3p, hsa-miR-133a-3p, hsa-miR-1343-3p, hsa-miR-135b-5p, hsa-miR-137-3p, hsa-miR-139-3p, hsa-miR-139-5p, hsa-miR-140-5p, hsa-miR-141-3p, hsa-miR-142-3p, hsa-miR-142-5p, hsa-miR-144-3p, hsa-miR-145-5p, hsa-miR-146a-5p, hsa-miR-148a-3p, hsa-miR-153-5p, hsa-miR-155-5p, hsa-miR-15a-5p, hsa-miR-15b-5p, hsa-miR-16-5p, hsa-miR-181a-5p, hsa-miR-181c-5p, hsa-miR-186-5p,
hsa-miR-18a-5p, hsa-miR-1909-3p, hsa-miR-190a-3p, hsa-miR-1910-3p, hsa-miR-193a-3p, hsa-miR-193b-5p, hsa-miR-195-5p, hsa-miR-1976, hsa-miR-199a-5p, hsa-miR-200a-3p, hsa-miR-200b-3p, hsa-miR-200c-3p, hsa-miR-202-5p, hsa-miR-203a-3p, hsa-miR-204-3p, hsa-miR-204-5p, hsa-miR-208a-5p, hsa-miR-208b-5p, hsa-miR-20a-5p, hsa-miR-21-5p, hsa-miR-211-5p, hsa-miR-216a-3p, hsa-miR-218-5p, hsa-miR-223-5p, hsa-miR-23a-5p,
hsa-miR-23b-3p, hsa-miR-23b-5p, hsa-miR-24-3p, hsa-miR-2467-3p, hsa-miR-25-3p, hsa-miR-25-5p, hsa-miR-2681-5p, hsa-miR-26a-5p, hsa-miR-26b-5p, hsa-miR-27a-3p, hsa-miR-27b-3p, hsa-miR-296-5p, hsa-miR-29a-5p, hsa-miR-29b-3p, hsa-miR-302f, hsa-miR-3064-3p, hsa-miR-30a-3p, hsa-miR-30a-5p, hsa-miR-30b-5p, hsa-miR-30c-5p, hsa-miR-30d-5p, hsa-miR-30e-5p, hsa-miR-3133, hsa-miR-3140-3p, hsa-miR-3153,
hsa-miR-3156-5p, hsa-miR-3180, hsa-miR-3180-3p, hsa-miR-3192-3p, hsa-miR-3196, hsa-miR-32-3p, hsa-miR-32-5p, hsa-miR-320a-3p, hsa-miR-320b, hsa-miR-320c, hsa-miR-320d, hsa-miR-326, hsa-miR-335-3p, hsa-miR-335-5p, hsa-miR-342-5p, hsa-miR-345-3p, hsa-miR-34a-3p, hsa-miR-34a-5p, hsa-miR-34b-3p, hsa-miR-34c-3p, hsa-miR-34c-5p, hsa-miR-3529-5p, hsa-miR-3609, hsa-miR-3616-5p, hsa-miR-3622a-3p,
hsa-miR-3622b-3p, hsa-miR-363-3p, hsa-miR-3661, hsa-miR-367-3p, hsa-miR-3679-3p, hsa-miR-3680-3p, hsa-miR-3681-3p, hsa-miR-3689d, hsa-miR-3690, hsa-miR-3714, hsa-miR-375-3p, hsa-miR-376c-3p, hsa-miR-377-5p, hsa-miR-378a-3p, hsa-miR-378b, hsa-miR-378c, hsa-miR-378d, hsa-miR-378e, hsa-miR-378f, hsa-miR-378h, hsa-miR-378i, hsa-miR-379-5p, hsa-miR-3920, hsa-miR-3923, hsa-miR-3927-3p,
hsa-miR-3943, hsa-miR-410-3p, hsa-miR-422a, hsa-miR-424-5p, hsa-miR-4279, hsa-miR-431-5p, hsa-miR-4313, hsa-miR-4318, hsa-miR-4429, hsa-miR-4446-5p, hsa-miR-4465, hsa-miR-4468, hsa-miR-4474-3p, hsa-miR-4480, hsa-miR-4485-5p, hsa-miR-449a, hsa-miR-450b-3p, hsa-miR-450b-5p, hsa-miR-4521, hsa-miR-4533, hsa-miR-455-3p, hsa-miR-4643, hsa-miR-4646-5p, hsa-miR-466, hsa-miR-4668-5p,
hsa-miR-4693-5p, hsa-miR-4695-3p, hsa-miR-4708-3p, hsa-miR-4713-3p, hsa-miR-4715-3p, hsa-miR-4722-3p, hsa-miR-4742-5p, hsa-miR-4743-5p, hsa-miR-4755-5p, hsa-miR-4760-5p, hsa-miR-4762-3p, hsa-miR-4763-3p, hsa-miR-4772-3p, hsa-miR-4774-5p, hsa-miR-4781-5p, hsa-miR-4789-3p, hsa-miR-4793-5p, hsa-miR-486-3p, hsa-miR-490-3p, hsa-miR-497-5p, hsa-miR-499a-3p, hsa-miR-499b-3p, hsa-miR-5006-3p, hsa-miR-5009-5p, hsa-miR-5011-5p,
hsa-miR-507, hsa-miR-5088-3p, hsa-miR-510-3p, hsa-miR-511-3p, hsa-miR-515-5p, hsa-miR-5196-3p, hsa-miR-519d-5p, hsa-miR-519e-5p, hsa-miR-532-5p, hsa-miR-545-3p, hsa-miR-548ac, hsa-miR-548ah-5p, hsa-miR-548az-5p, hsa-miR-548bb-3p, hsa-miR-548d-3p, hsa-miR-548h-3p, hsa-miR-548l, hsa-miR-548n, hsa-miR-548t-5p, hsa-miR-548z, hsa-miR-557, hsa-miR-5584-5p, hsa-miR-5585-3p, hsa-miR-561-3p, hsa-miR-5692a,
hsa-miR-5695, hsa-miR-573, hsa-miR-574-5p, hsa-miR-580-3p, hsa-miR-6077, hsa-miR-6086, hsa-miR-6125, hsa-miR-6134, hsa-miR-619-3p, hsa-miR-619-5p, hsa-miR-623, hsa-miR-627-3p, hsa-miR-631, hsa-miR-638, hsa-miR-6506-5p, hsa-miR-6511a-5p, hsa-miR-6511b-5p, hsa-miR-6513-3p, hsa-miR-656-3p, hsa-miR-658, hsa-miR-660-3p, hsa-miR-6721-5p, hsa-miR-6722-3p, hsa-miR-6727-3p, hsa-miR-6733-5p,
hsa-miR-6736-3p, hsa-miR-6739-5p, hsa-miR-6742-3p, hsa-miR-6747-3p, hsa-miR-6750-5p, hsa-miR-6761-3p, hsa-miR-6765-3p, hsa-miR-6770-5p, hsa-miR-6783-3p, hsa-miR-6787-3p, hsa-miR-6791-3p, hsa-miR-6795-3p, hsa-miR-6802-3p, hsa-miR-6809-5p, hsa-miR-6811-5p, hsa-miR-6814-5p, hsa-miR-6815-3p, hsa-miR-6816-3p, hsa-miR-6816-5p, hsa-miR-6822-5p, hsa-miR-6823-5p, hsa-miR-6826-3p, hsa-miR-6829-3p, hsa-miR-6831-5p, hsa-miR-6832-3p,
hsa-miR-6838-5p, hsa-miR-6851-5p, hsa-miR-6852-5p, hsa-miR-6867-5p, hsa-miR-6880-5p, hsa-miR-6887-3p, hsa-miR-6888-3p, hsa-miR-6890-3p, hsa-miR-7-5p, hsa-miR-765, hsa-miR-766-5p, hsa-miR-769-3p, hsa-miR-7847-3p, hsa-miR-8055, hsa-miR-8058, hsa-miR-8061, hsa-miR-8062, hsa-miR-8063, hsa-miR-8080, hsa-miR-8083, hsa-miR-8485, hsa-miR-885-3p, hsa-miR-892a, hsa-miR-9-3p, hsa-miR-9-5p,
hsa-miR-92a-3p, hsa-miR-92b-3p, hsa-miR-935, hsa-miR-939-3p, hsa-miR-9500, hsa-miR-98-5p

microRNA set: ventricular trabecula myocardium morphogenesis (GO:0003222)
